Organism: Danio rerio
Source: Gene Ontology annotations
Aspect: biological process
Evidence codes: IBA biological aspect of ancestor; IGI genetic interaction; IMP mutant phenotype

Genes annotated directly (12):
- atp6ap1b (ATPase H+ transporting accessory protein 1b): acts upstream of or within, IGI with atp6v1f PMID:26254189; IMP PMID:26254189
- atr (ATR checkpoint kinase): acts upstream of or within, IMP PMID:26908596
- cfap20 (cilia and flagella associated protein 20): involved in, IMP PMID:24574454
- mia2 (MIA SH3 domain ER export factor 2): acts upstream of or within, IGI with ZFIN:ZDB-GENO-220512-12 PMID:33439675
- mia3 (MIA SH3 domain ER export factor 3): acts upstream of or within, IGI with ZFIN:ZDB-GENO-220512-12 PMID:33439675
- mmp21 (matrix metallopeptidase 21): acts upstream of or within, IMP PMID:36123719
- nphp4 (nephronophthisis 4): acts upstream of or within, IGI with ZFIN:ZDB-GENO-230623-2, ZFIN:ZDB-MRPHLNO-110808-1 PMID:35137054; IGI with ZFIN:ZDB-MRPHLNO-110808-1, ZFIN:ZDB-MRPHLNO-221019-1 PMID:35137054
- rangrf (RAN guanine nucleotide release factor): acts upstream of or within, IMP PMID:33032360
- rnf207b (ring finger protein 207b): involved in, IMP PMID:25281747; IBA
- tbx2a (T-box transcription factor 2a): acts upstream of or within, IMP PMID:41392312
- tbx2b (T-box transcription factor 2b): acts upstream of or within, IMP PMID:41392312
- tmem218 (transmembrane protein 218): acts upstream of or within, IGI with ZFIN:ZDB-GENO-230623-2, ZFIN:ZDB-MRPHLNO-110808-1 PMID:35137054; IGI with ZFIN:ZDB-MRPHLNO-110808-1, ZFIN:ZDB-MRPHLNO-221019-1 PMID:35137054

GO term: regulation of heart looping
Any process that modulates the frequency, rate or extent of heart looping.
Identifier: GO:1901207
Synonyms: regulation of cardiac looping
Parent terms: is a regulation of morphogenesis of an epithelium
Regulates: regulates heart looping
